Organism: Homo sapiens
Source: Harmonizome dataset HMDB Metabolites of Enzymes
Set type: metabolite
Association: protein-metabolite associations by manual literature curation
Measurement: association by literature curation

Genes (77):
PLA2G4F, BDH1, PLA2G12B, ATP11C, PLD3, LRAT, PLA2G2D, APOA5, PLA2G2F, PEBP4, CEPT1, PLA2G12A, PLA2G4C, LPCAT2, MOGAT2, PLSCR1, PLA2G15, ARFGAP1, PLSCR5, PLB1, SGMS1, PLA2G1B, PTDSS1, ATP8A1, PLA2G5,
PCYT1A, PLTP, PLD4, PEBP1, CHPT1, PNPLA6, PLA2G2A, PCYT1B, PLD2, SCGB1A1, ATP8B2, ATP11A, ATP10B, CLC, LPCAT1, PLA2G4B, PLA2G2C, LCAT, PLD6, PLSCR3, LYPLA2, PLA2G2E, SGMS2, PLA2G4E, PLA2G6,
PLCD3, PLSCR4, ATP9A, PLA2G4D, ATP8B3, PLA2G3, PITPNM3, PEMT, ATP10A, PLA2G10, ATP10D, CHKA, PITPNA, PITPNB, PCTP, PLD1, ATP8B4, ATP8B1, PITPNM1, LPCAT3, LYPLA1, PITPNM2, ATP8A2, ATP11B, PLA2G4A,
PLSCR2, ABCB4

Gene list: PC(20:5(5Z,8Z,11Z,14Z,17Z)/22:5(4Z,7Z,10Z,13Z,16Z))
Link: http://www.hmdb.ca/metabolites/HMDB08516
